microRNA set: morphogenesis of an epithelium
Species: Mus musculus
Database: miEAA, miRPathDB GO Biological process mature

microRNAs (2):
- mmu-miR-135a-5p
- mmu-miR-135b-5p
